ACSM2A (Homo sapiens): relations recorded in curated interaction databases

ACSM2A interacts with ACSM2B (BioGRID) [PMID 33961781]; CUL4A (BioGRID) [PMID 32235678].